GO term: beta-carotene 15,15'-dioxygenase activity
Species: Sus scrofa
Database: Gene Ontology annotations
Description: Catalysis of the reaction: all-trans-beta-carotene + O2 = 2 all-trans-retinal.
Identifier: GO:0003834
Parent terms: is a oxidoreductase activity, acting on single donors with incorporation of molecular oxygen, incorporation of two atoms of oxygen
Aspect: molecular function
Evidence codes: IBA biological aspect of ancestor; IEA electronic annotation

Genes annotated directly (3):
- BCO1 (beta-carotene oxygenase 1): enables, IBA; IEA
- BCO2 (beta-carotene oxygenase 2): enables, IBA
- RPE65 (retinoid isomerohydrolase RPE65): enables, IBA
